# THO complex part of transcription export complex

Organism: Xenopus laevis
Source: Gene Ontology annotations
Aspect: cellular component
Evidence codes: IEA electronic annotation

The THO complex when it is part of the TREX (TRanscription EXport) complex that is involved in coupling transcription to export of mRNAs to the cytoplasm. In S. cerevisiae, it is composed of four subunits: Hpr1, Tho2, Thp1, and Mft1, while the human complex is composed of 7 subunits.

Genes annotated directly (1):
- thoc7.S (THO complex 7 S homeolog): part of, IEA

Identifier: GO:0000445
Synonyms: THO complex part of TREX complex
Parent terms: is a THO complex; part of transcription export complex
